Organism: Homo sapiens
Source: Enrichr library Rummagene signatures
Set type: gene sets mined from supplementary tables of open-access papers
Resource: https://rummagene.com/

Labelled down (161):
ACSS3, AGA, AGO1, AHCYL1, ALKBH3, AP3D1, APEH, ARF1, ATP2B2, B4GALT3, BICD2, BLTP3A, BRCC3, BRF2, BRPF1, CA2, CD38, CHSY3, CHTF8, CHUK, CLCN1, CLCN4, CNBP, CRKL, CRTAP,
CSTF2T, CTPS2, CYB5D2, DAGLA, DERPC, DNASE1L1, DOCK5, DPP9, DUSP3, DUSP7, EEF2K, EGF, EIF1AD, EPS15L1, ERBB4, ERCC3, EXTL3, FAM43A, FBXO34, FOXP4, FURIN, GCNT4, HDAC5, HS6ST2, IKZF4,
IQSEC1, JDP2, KAT6B, KBTBD7, KCMF1, KIF1C, KLHL29, KLHL30, KPNA6, LARGE1, MAF1, MAFB, MBP, METTL21A, MGRN1, MIF4GD, MIPOL1, MLEC, MLXIP, MN1, MORF4L1, MPRIP, MXD1, MYLK2, MYORG,
NAGA, NEK9, NOS1, NSMAF, NSUN4, NXN, OCRL, PARD6B, PARM1, PATJ, PDCD7, PDPK1, PDPK2P, PHF2, PHLPP1, PKD1L1, PMEPA1, PPP1CC, PRDM10, PRPS1, PSMD7, PSTPIP2, PURA, RAB1B, RAB1C,
RAB3D, RAB6A, RAB6C, RAB6D, RAPSN, RBM14, RBM14-RBM4, RETREG3, RHBDD2, RNF128, RNF130, RNF31, RNF41, ROBO1, RPA1, SEMA4D, SETD7, SH2D1B, SIX2, SLC1A4, SLC22A23, SLC35E1, SLC35E2A, SLC35E2B, SLC38A3,
SLC6A8, SPATS2L, SRCAP, SRF, ST3GAL3, STARD3, STK40, STXBP5, THUMPD1, TMEM185A, TMPRSS5, TMTC4, TRAPPC9, TRDN, TRMT2B, TSPAN17, TSPYL1, TSPYL6, TTBK2, TTC39B, UBE3C, UBIAD1, UBQLN2, UBR3, UEVLD,
ULK1, VRK2, ZBTB4, ZCCHC2, ZFAND3, ZFHX3, ZFYVE9, ZNF219, ZNF25, ZNF592, ZNF652

Set: PMC3387258-pone.0039732.s002.xls-table S1-DOWN-REGULATION VS CTR
Study: PMC3387258
